sulfadiazine
Homo sapiens, DSigDB

Evidence: text mining of abstracts

Genes named with it (4):
- ALB (albumin): PMID 21280114, 24078160, 20216106, 23174042, 20726505
- EGF (epidermal growth factor): PMID 23748948, 20459012, 23184644, 24040473, 20187444, 24649598
- EMD (emerin): PMID 23811368, 20005022, 24239761, 21459663, 21351294, 24666935
- KSR1 (kinase suppressor of ras 1): PMID 22607081, 21131524, 22406288, 22282604, 22953739, 23883849
